Phenotype: brain vacuoles
Species: Rattus norvegicus
Database: Rat Genome Database, Mammalian Phenotype annotations
Description: abnormal presence of fluid-filled vesicles in the soma of brain cells, often indicative of spongiosis or other pathological states
Identifier: MP:0008025
Synonyms: vacuoles in the brain
Parent terms: is a brain lesion

Genes whose perturbation gives this phenotype (4):
- Aspa (aspartoacylase): PMID:27026062
- Atrn (attractin): PMID:11209055
- Dop1a (DOP1 leucine zipper like protein A): PMID:24863653
- Wwox (WW domain-containing oxidoreductase): PMID:19500159; PMID:17803050
